GO term: cleavage in ITS2 between 5.8S rRNA and LSU-rRNA of tricistronic rRNA transcript (SSU-rRNA, 5.8S rRNA, LSU-rRNA)
Species: Bos taurus
Database: Gene Ontology annotations
Description: Endonucleolytic cleavage within ITS2 between the 5.8S rRNA and the LSU-rRNA of an rRNA molecule originally produced as a tricistronic rRNA transcript that contained the Small SubUnit (SSU) rRNA, the 5.8S rRNA, and the Large SubUnit (LSU) rRNA, in that order, from 5' to 3' along the primary transcript.
Identifier: GO:0000448
Synonyms: cleavage in ITS2 of tricistronic rRNA transcript to separate 5.8S and LSU rRNAs (SSU-rRNA, 5.8S rRNA, LSU-rRNA)
Parent terms: is a endonucleolytic cleavage of tricistronic rRNA transcript (SSU-rRNA, 5.8S rRNA, LSU-rRNA); part of maturation of LSU-rRNA from tricistronic rRNA transcript (SSU-rRNA, 5.8S rRNA, LSU-rRNA); part of maturation of 5.8S rRNA from tricistronic rRNA transcript (SSU-rRNA, 5.8S rRNA, LSU-rRNA)
Aspect: biological process
Evidence codes: IBA biological aspect of ancestor; IEA electronic annotation

Genes annotated directly (4):
- BOP1 (BOP1 ribosomal biogenesis factor): involved in, IEA
- E1BFX3: involved in, IBA
- NOL9 (nucleolar protein 9): involved in, IBA
- RPL37 (ribosomal protein L37): involved in, IBA
